Organism: Homo sapiens
Source: miEAA, miRTarBase mature

microRNAs (13):
- hsa-miR-4531
- hsa-miR-5703
- hsa-miR-4635
- hsa-miR-3681-3p
- hsa-miR-155-5p
- hsa-miR-620
- hsa-miR-216a-3p
- hsa-miR-128-3p
- hsa-miR-4434
- hsa-miR-1270
- hsa-miR-583
- hsa-miR-4516
- hsa-miR-873-5p

microRNA set: HAL
